regulation of cardiac muscle cell proliferation
Gallus gallus, Gene Ontology annotations

Any process that modulates the frequency, rate or extent of cardiac muscle cell proliferation.

Identifier: GO:0060043
Synonyms: regulation of heart muscle cell proliferation
Parent terms: is a regulation of cell population proliferation; is a regulation of cardiac muscle tissue growth
Regulates: regulates cardiac muscle cell proliferation
Child terms with annotated genes: negative regulation of cardiac muscle cell proliferation (3); positive regulation of cardiac muscle cell proliferation (11)
Aspect: biological process
Evidence codes: IEA electronic annotation

Genes annotated directly (1):
- BMPR1A (bone morphogenetic protein receptor type 1A): involved in, IEA

Further genes annotated to more specific terms (13):
- BMP10 (bone morphogenetic protein 10)
- ERBB4 (erb-b2 receptor tyrosine kinase 4)
- GLI1 (GLI family zinc finger 1)
- NOG (noggin)
- NOTCH1 (notch 1)
- PIM1 (Pim-1 proto-oncogene, serine/threonine kinase)
- RBPJ (recombination signal binding protein for immunoglobulin kappa J region)
- TBX2 (T-box transcription factor 2)
- TBX20 (T-box 20)
- TBX5 (T-box 5)
- VGLL4 (vestigial like family member 4)
- YAP1 (Yes associated protein 1)
- ZFPM2 (zinc finger protein, FOG family member 2)
